movement disease
Homo sapiens, Harmonizome dataset DISEASES Experimental Gene-Disease Association Evidence Scores

Set type: disease
Association: gene-disease associations by integrating evidence from experimental studies
Measurement: genetic association by data aggregation from genome-wide association and other genetic association studies

Genes (10):
- LINGO1 (leucine rich repeat and Ig domain containing 1)
- COL27A1 (collagen type XXVII alpha 1 chain)
- SLC1A2 (solute carrier family 1 member 2)
- LINC00587 (long independently transcribed non-coding RNA 587)
- PHEX (phosphate regulating endopeptidase X-linked)
- POLR3B (RNA polymerase III subunit B)
- THSD7A (thrombospondin type 1 domain containing 7A)
- HDGFL1 (HDGF like 1)
- PICALM (phosphatidylinositol binding clathrin assembly protein)
- DPP6 (dipeptidyl peptidase like 6)
